Organism: Homo sapiens
Source: Enrichr library Rummagene transcription factors
Set type: gene sets mined from supplementary tables of open-access papers
Resource: https://rummagene.com/

Genes (22):
- PIAS1 (protein inhibitor of activated STAT 1)
- UBR1 (ubiquitin protein ligase E3 component n-recognin 1)
- SAP18 (Sin3A associated protein 18)
- QRICH2 (glutamine rich 2)
- CYLD (CYLD lysine 63 deubiquitinase)
- POU6F1 (POU class 6 homeobox 1)
- FBXW7 (F-box and WD repeat domain containing 7)
- TMEM87A (transmembrane protein 87A)
- ERCC5 (ERCC excision repair 5, endonuclease)
- GLG1 (golgi glycoprotein 1)
- VPS13C (vacuolar protein sorting 13 homolog C)
- LY86 (lymphocyte antigen 86)
- CYB5B (cytochrome b5 type B)
- PAN3 (poly(A) specific ribonuclease subunit PAN3)
- CD44 (CD44 molecule (IN blood group))
- RPL34 (ribosomal protein L34)
- REEP5 (receptor accessory protein 5)
- SCRN1 (secernin 1)
- MYCBP2 (MYC binding protein 2)
- NFAT5 (nuclear factor of activated T cells 5)
- DYNLT1 (dynein light chain Tctex-type 1)
- PIP5K1B (phosphatidylinositol-4-phosphate 5-kinase type 1 beta)

Gene set: PMC4141782-pone.0105522.s006.xls-ARNT-Unnamed 1 ARNT
Study: PMC4141782
